Therapeutic Target Database, successful target

Drugs by highest clinical status
Approved: Fomivirsen sodium (modulator)
Investigative: ISIS 2922 + foscarnet 3' -azido-3'-deoxythymidine 2'-3'-dideoxycytidine; ISIS 2922 + Ganciclovir; ISIS 12659; ISIS 2921; ISIS 3246; ISIS 2919; ISIS 2920; ISIS 2918; ISIS 12660; ISIS 3300

Function: Stimulates viral early and late gene expression and thus play a crucial role in the regulation of productive infection. In addition, activates quiescent cells to reenter the cell cycle and upregulates several E2F-responsive genes, which are responsible for pushing the cell into S phase. In S-phase, inhibits cellular DNA synthesis and blocks further cell cycle progression.
Class: mRNA target
Synonyms: Viral transcription factor IE2 (mRNA); UL122 (mRNA); Protein UL122 (mRNA); IE2 (mRNA)
Gene: CMV IE2 mRNA
Target: Cytomegalovirus IE2 region messenger RNA (CMV IE2 mRNA)
